Organism: Saccharomyces cerevisiae
Source: YeastEnrichr library GO Biological Process 2018
Set type: genes annotated to a Gene Ontology biological process

Genes (20):
CDC28, CDC73, CSM4, ELG1, FOB1, HHO1, MMS4, MSH6, NDJ1, PAF1, PAP2, RAD3, SGS1, SIR2, SPO16, SRS2, SSL2, TOP1, TOP2, TOP3

Set: regulation of DNA recombination (GO:0000018)
